Set: TG(20:3(5Z,8Z,11Z)/20:3(5Z,8Z,11Z)/24:1(15Z))
Species: Homo sapiens
Database: Harmonizome dataset HMDB Metabolites of Enzymes
Link: http://www.hmdb.ca/metabolites/HMDB51087
Set type: metabolite
Association: protein-metabolite associations by manual literature curation
Measurement: association by literature curation

Genes (34):
APOA1, APOA4, APOA5, APOB, APOC3, APOE, CD36, CEL, CES1, CETP, CPT1A, CPT1B, CPT2, DGAT1, DGAT2, LIPA, LIPC, LIPE, LIPF, LIPG, LPL, MGLL, MOGAT1, MOGAT2, MOGAT3,
MTTP, P4HB, PLB1, PNLIP, PNLIPRP1, PNLIPRP2, PNPLA3, PNPLA4, SLC27A1
